Organism: Drosophila melanogaster
Source: Gene Ontology annotations
Aspect: biological process
Evidence codes: IBA biological aspect of ancestor; IEA electronic annotation; IMP mutant phenotype

Genes annotated directly (5):
- unc-104 (uncoordinated-104): involved in, IEA
- mid (midline): involved in, IMP PMID:19088087
- unpg (unplugged): involved in, IMP PMID:8582298; IBA
- numb (numb): involved in, IMP PMID:19088087
- insc (inscuteable): involved in, IMP PMID:19088087

Further genes annotated to more specific terms (211):
Abl, Abp1, Actbeta, ago, Akt, Ama, ana, Ank2, Antp, aop, aos, aPKC, Arfip, ari-1, Arp2, Arp3, ase, atl, aurA, babo, Bap60, barc, bif, brat, brm,
btl, bun, cac, CadN, Cals, caz, Cdc37, CG42638, chic, Cip4, Cka, cpb, Csk, Ctr9, cwo, Dad, Dap160, dar1, daw, dbo, DCTN1-p150, dlg1, dpn, dsh, E(spl)m3-HLH,
E(spl)m5-HLH, E(spl)m7-HLH, E(spl)m8-HLH, E(spl)mbeta-HLH, E(spl)mdelta-HLH, E(spl)mgamma-HLH, ed, ena, erm, esg, ewg, Fak, Fmr1, Fsn, fz, G9a, Galphao, gbb, gcm, gig, GM130, grh, hb, HDAC1, HDAC3,
heca, Hesr, Hey, hh, hiw, hpo, Hr51, hry, Hsp83, htl, InR, Itgbn, kat-60L1, kibra, klu, Kr, l(1)sc, l(2)gl, LanA, Liprin-gamma, Lis-1, Lrrk, lva, Mad, MAGE,
Med, Mer, mir-124, mir-219, mir-279, mir-315, mir-31a, mir-8, mir-ban, mnb, Mob2, Mob4, mor, mr, mTor, mts, Myc, N, nanos, Nedd4, nerfin-1, Nf1, nmo, Ntan1, nub,
nudC, nudE, nwk, Octbeta1R, Octbeta2R, osa, Pak, Pak3, Patr-1, Pi3K92E, pk, PlexB, plum, pnt, polo, pros, pyr, Rab1, Rac1, Rae1, raptor, Rcc1, Rchy1, repo, Rheb,
RhoGAP68F, RhoGAP92B, rictor, RIOK1, RIOK2, Sar1, sax, sc, scb, sd, Sdc, Sec23, Sec8, Seipin, sgg, shot, Sidpn, simj, Sin1, SkpA, slmb, Smn, Smox, Snr1, Snx16,
SoxN, spartin, spas, spi, spict, Spn, Src42A, Src64B, Srpk79D, stan, stau, stj, Strip, Synd, Syp, Tao, tap, TBPH, tkv, trio, trol, Trpml, tws, Ube3a, unk,
Vang, Vav, WASp, wit, wnd, Wnt5, wor, wts, yki, Ythdf, zld

GO term: regulation of nervous system development
Any process that modulates the frequency, rate or extent of nervous system development, the origin and formation of nervous tissue.
Identifier: GO:0051960
Parent terms: is a regulation of multicellular organismal development
Regulates: regulates nervous system development
Child terms with annotated genes: regulation of neurogenesis (128); negative regulation of nervous system development (86); positive regulation of nervous system development (112)
